GO term: tartrate transmembrane transport
Species: Escherichia coli K-12
Database: Gene Ontology annotations
Description: The process in which tartrate is transported across a lipid bilayer, from one side of a membrane to the other.
Identifier: GO:0015745
Parent terms: is a C4-dicarboxylate transport; is a carbohydrate transmembrane transport; is a aldarate transmembrane transport
Aspect: biological process
Evidence codes: IDA direct assay

Genes annotated directly (1):
- ttdT (L-tartrate:succinate antiporter): involved in, IDA PMID:17172328
